Transcription factor: mep-1 (MOG interacting and ectopic P-granules protein 1)
Organism: Caenorhabditis elegans
Source: TFLink, small- and large-scale evidence

Targets (2370):
skih-2, alx-1, emb-1, nhx-5, gcy-33, gcn-1, usp-33, ets-6, lin-40, cye-1, plrg-1, dnj-9, unc-94, fmo-5, spr-1, fipr-21, cox-14, elo-9, folt-2, dao-4, lim-8, hcp-6, reps-1, ttm-5, fbxa-141,
cyp-33C7, amt-4, syp-2, lrk-1, snx-3, crh-2, crn-1, algn-6, col-71, tbck-1, nhr-85, nasp-2, mppa-1, gad-1, ikke-1, chin-1, imb-3, mlcd-1, smu-2, mab-10, copd-1, mdt-18, ttll-4, swsn-9, rom-4,
nfi-1, gst-33, cdk-7, pfkb-1.2, rhy-1, bud-31, pry-1, ymel-1, rsa-2, rbd-1, apg-1, snr-5, chc-1, ahcy-1, tag-342, cup-5, alh-1, mogs-1, jkk-1, eif-2Bepsilon, lec-6, znf-598, hrde-4, npp-19, srf-3,
exos-9, hpo-8, dnj-28, tag-280, dcp-66, apt-9, allo-1, hgrs-1, cest-5.1, ragc-1, cdt-2, mom-1, rpc-1, aha-1, cdk-11.1, daf-16, toe-1, eaf-1, unc-119, hrpr-1, rsp-5, nasp-1, toc-1, cyn-11, hasp-1,
eef-1A.1, mrpl-44, phip-1, spe-48, glp-4, nhr-255, dagl-2, smk-1, dhhc-10, slc-25A32, spcs-1, mafr-1, emc-6, rfc-4, sir-2.2, vab-10, cdc-14, aak-1, chch-3, dhs-11, wdr-48, cyn-12, dnj-19, uba-5, xbp-1,
cap-2, mrps-9, hpo-19, pyr-1, cdk-8, rbm-28, ire-1, dlk-1, pan-1, ints-8, rpl-3, fbxa-63, uvs-1, mask-1, hsp-6, xpo-2, hlh-30, fip-5, srpa-68, iffb-1, acdh-3, pqn-18, acl-6, cebp-1, wip-1,
tsn-1, hop-1, nhr-131, isy-1, arf-1, sma-10, cnep-1, uggt-2, cdc-37, rpl-35, pbs-6, aqp-2, crn-4, pfn-1, myrf-1, ego-2, hif-1, edc-4, tmed-3, usip-1, pph-5, rrf-3, rheb-1, viln-1, rsp-2,
nduf-7, wrb-1, ppk-3, atp-3, ubr-5, ipla-7, clp-2, tos-1, try-5, itsn-1, gex-2, fbxa-153, emb-4, eef-1B.1, ppfr-1, nhr-238, eif-6, mob-2, rab-7, hgap-2, mtch-1, vha-13, met-1, gpr-2, stl-1,
fau-1, clh-5, snx-6, sqrd-1, sma-9, gcn-2, pigx-1, fbxa-64, dnj-20, cct-1, ajm-1, dhs-1, rpa-1, sav-1, sta-1, lsm-1, fbxb-58, unc-60, figl-1, apm-1, bra-2, soc-2, hpo-11, malt-1, let-383,
mdt-19, mrps-16, hda-6, mrpl-12, mrpl-17, hrpf-1, rad-51, abcf-3, cul-2, dhc-1, pqn-80, sfxn-5, hpr-9, sfxn-1.2, cyp-13A2, rbm-26, vps-35, slc-46A, vps-50, sftb-1, pkg-2, ero-1, lmp-1, nbet-1, rpl-7A,
rpl-18, cyn-15, ttx-7, hcp-4, ess-2, rcor-1, sdc-3, rib-2, SRP54, tlk-1, tag-77, dhs-25, mys-1, syf-1, mcm-7, ani-1, act-2, hpo-35, sec-24.1, dbt-1, mix-1, ttc-36, nhr-32, pcrg-1, ekl-6,
hrpa-1, nhr-206, rbc-2, srz-97, asg-2, paa-1, alg-5, ppm-1.D, pmk-2, icl-1, tatn-1, rde-4, mrpl-39, wts-1, rpl-36, pdhb-1, dhfr-1, coq-1, rpl-39, his-72, sws-1, sod-4, cima-1, cav-2, syx-5,
swsn-2.2, nog-1, affl-2, bcat-1, npp-12, aagr-3, ribo-1, fbxa-13, jun-1, fbxc-33, usp-5, tyms-1, ufc-1, ppm-1.G, gpa-7, aptf-2, rpl-36A, hsp-90, cpi-2, igdb-2, idhg-2, trap-1, mrpl-34, gmeb-1, ppfr-2,
hst-6, rps-5, symk-1, mboa-6, smgl-1, arv-1, rpl-37A, crb-3, bckd-1A, cogc-8, adr-1, sptf-2, ubh-4, sru-48, gob-1, prx-14, ash-2, emr-1, eif-3.H, dnc-1, gld-3, clec-104, nstp-8, ddp-1, grp-1,
rsa-1, npp-2, chat-1, rpb-10, pus-1, unc-1, nex-2, spds-1, mrs-2, nrd-1, hst-1, mut-7, mrps-18B, shc-1, swp-1, act-3, rplp-0, cox-4, rbm-39, tig-2, spat-1, rps-7, fbxa-37, wrm-1, imp-3,
sel-10, vps-52, vhp-1, taf-8, trap-3, chk-1, iscu-1, arx-3, copa-1, cyc-2.1, xpg-1, tomm-40, psf-2, nhr-86, calm-1, isw-1, dao-5, tbcb-1, mrps-28, gta-1, sup-46, ctg-1, snr-2, pif-1, sec-15,
cyn-1, smc-4, rgs-6, cpz-1, mat-1, ostf-4, ipla-2, lin-5, dpy-27, atg-16.1, hsp-60, rpl-4, duxl-1, sms-2, atg-3, cchl-1, alh-3, lpd-6, snn-1, snr-6, npp-10, ent-6, gon-4, tag-124, snpc-3.4,
nhr-291, ima-2, pck-2, riok-1, smu-1, jhdm-1, col-72, madf-10, exos-3, ostd-1, ints-4, ceh-74, mrpl-49, sph-1, fic-1, sip-1, rpl-22, ddi-1, pqn-39, mtss-1, elpc-2, dot-1.1, dhhc-9, clp-4, haf-4,
idhg-1, lin-56, ubc-7, phm-2, xpo-1, tam-1, chst-1, pde-2, aps-2, rpl-41.2, trr-1, epc-1, cox-5B, dpyd-1, srh-16, ben-1, cdk-1, jmjd-4, perm-3, snx-13, ccf-1, vha-12, lin-13, vps-20, snr-4,
apm-3, pqn-68, glo-4, csn-1, erfa-3, ndc-80, eif-2Bgamma, nprt-1, prk-1, sco-1, klp-15, dvc-1, rps-29, acs-17, lec-1, ddx-23, nap-1, gcna-1, atad-3, mrpl-36, cox-5A, ccnk-1, mib-1, czw-1, mbk-1,
gpa-1, nurf-1, ska-1, zig-1, lgl-1, ced-7, dhs-22, set-16, gtbp-1, mars-1, cept-2, gpap-1, nhr-56, hlh-11, smgl-2, lin-38, tcer-1, tin-44, ced-5, ugt-26, ekl-4, asb-2, lin-36, rpl-26, chaf-2,
ucr-1, vnut-1, unc-11, cct-2, rps-10, sel-9, cids-1, sec-5, isp-1, piga-1, wah-1, tbg-1, nfya-1, snu-66, dhhc-14, dcap-2, rde-10, acaa-2, scc-1, imp-2, haf-3, nhr-184, gbas-1, dnj-22, tbcd-1,
plp-1, ruvb-2, hpo-18, unc-23, inf-1, pigb-1, micu-1, hcp-3, sdc-2, cls-3, cfim-2, nipi-3, amx-1, nol-16, dph-2, ltd-1, cyp-32B1, acbp-1, agef-1, bca-1, rde-2, thoc-3, ztf-13, hmg-1.1, mif-1,
dscc-1, ztf-7, cra-1, mage-1, cisd-1, ints-9, nyn-2, nra-4, rps-9, clip-1, grld-1, rocf-1, polk-1, daf-14, rde-1, ftt-2, pqn-41, lsm-6, rps-11, mdt-6, usp-39, ife-4, fipr-17, lron-8, pro-3,
bra-1, rund-1, skr-21, angl-1, stt-3, sti-1, gsy-1, suca-1, skr-1, erm-1, tsp-21, mig-5, ppm-1.A, mlc-5, xnd-1, nhr-1, nop-1, pld-1, unc-73, mop-25.1, obr-4, smo-1, col-2, mau-2, dnj-5,
mdt-1.2, mec-10, hip-1, emre-1, him-17, cox-16, tax-6, clc-2, pqn-51, spt-5, syd-2, eif-3.J, clu-1, dna-2, daf-10, chp-1, lec-12, rbbp-5, rpl-8, rga-4, lntl-1, sel-1, pcmd-1, nspc-17, cyp-33C8,
ugt-5, tag-325, mrpl-45, pcf-11, rsp-7, myrf-2, nars-1, uggt-1, exo-1, mbf-1, lea-1, aqp-9, sod-2, lig-1, hpo-34, emb-5, eef-1B.2, cpn-3, eif-2gamma, nhr-80, suds-3, smg-8, smn-1, glit-1, mppb-1,
cup-14, mcm-6, gars-1, kvs-3, gyf-1, pms-2, crh-1, vps-28, mek-5, klp-7, moa-2, memb-1, fbxa-59, set-3, fzo-1, eif-3.E, cit-1.2, sly-1, din-1, lex-1, pho-9, tag-266, fkb-1, clpp-1, rtfo-1,
fbxa-11, kbp-3, epg-8, apa-2, wdr-20, rpn-1, txt-5, chd-7, ceh-2, ift-43, hpo-29, ran-5, lgg-3, fbxa-67, cdc-48.1, pals-22, dnj-11, aipl-1, cct-5, shpk-1, tiar-1, dhs-6, gras-1, pfd-3, lin-9,
fbxc-44, nhr-64, let-630, cyn-16, nsun-1, mrps-31, slrp-1, wwp-1, gst-24, hpo-9, imb-2, ssb-1, col-8, immt-1, rab-1, dre-1, bcl-7, tpa-1, alg-2, inx-13, bre-5, nol-14, atx-2, nduf-9, tra-4,
ech-2, sar-1, gst-5, ptrn-1, col-167, rft-2, vps-45, pdhk-2, sur-2, cest-10, slc-25A42, dpy-30, mrpl-1, ain-1, pbs-2, tpp-2, akir-1, nduf-6, npr-23, erp-44.1, eif-3.C, natb-1, acs-12, sel-12, tap-1,
cyn-8, mcm-2, rsp-1, nhr-182, acs-1, ins-39, eor-2, rpl-13, spp-18, lido-7, mpst-3, ints-11, irx-1, ril-2, rps-15A, ubc-6, epg-4, ubc-19, mcm-10, nhr-119, eef-2, rer-1, adm-2, ife-2, srpa-72,
ant-1.2, mrps-18A, psd-1, ppm-1.H, aps-1, sod-1, idha-1, daf-15, pha-4, mrps-18C, rpt-2, nlp-34, spcs-2, ave-1, rbm-25, eif-1, dnj-1, spe-46, srh-170, rskd-1, nono-1, rpl-21, hinf-1, pas-1, popl-7,
pdi-1, hpr-17, lem-2, mboa-7, tbc-20, vwa-8, par-5, glr-6, nrde-4, npp-6, sec-3, npp-1, scc-3, try-3, max-2, stc-1, sqv-3, sacm-1L, rpn-7, hyl-1, lev-11, serp-1.1, let-721, wee-1.3, ckb-4,
prx-13, ugt-2, pqn-71, ufd-3, tmed-1, hsb-1, uaf-2, ari-1.4, zipt-1, rpb-7, sars-2, rpn-11, srr-10, his-3, rpac-19, jmjc-1, vps-2, lys-8, fkb-5, cnk-1, cal-1, fkb-7, ags-3, tbb-2, pes-5,
capg-2, rps-27A, rpl-23, C51G7.1, rps-27, aco-2, hira-1, dhs-3, cpt-2, ooc-3, cyp-13A8, egl-44, lev-9, rps-17, lin-59, ten-1, ech-5, mans-3, frm-4, madf-2, knl-2, mrps-17, nol-10, prpf-4, srh-2,
fkb-6, enu-3.1, aka-1, nefr-1, acs-2, mes-6, pfd-6, rde-3, vps-25, nhr-87, lin-15B, hmp-1, bed-1, set-4, mff-2, vang-1, gdh-1, pat-4, pde-12, adss-1, eif-2Bbeta, daf-19, cebp-2, pqn-87, pab-2,
act-1, inx-5, sup-17, let-504, ung-1, ccch-3, scpl-3, epg-7, cct-4, ant-1.1, ekl-1, impt-1, dxbp-1, gst-43, srx-21, zfp-1, dnc-4, slcr-46.3, top-2, ncs-2, mrpl-19, cacn-1, vha-15, ncbp-2, unc-37,
snb-1, pbs-3, cyp-34A9, ceh-39, cyn-7, rpi-2, vha-8, sym-4, txdc-9, exos-2, ekl-5, vps-26, vem-1, zyg-8, rps-15, fbxa-76, pik-1, hxk-3, smr-1, atp-1, efl-1, ivph-3, zwl-1, zip-9, cope-1,
tyr-3, eftu-2, rpl-38, hpk-1, scc-2, pig-1, coh-1, rps-21, sre-23, ifg-1, ints-1, eif-3.B, rpt-6, taf-11.1, rps-2, nhr-47, tag-65, mvb-12, folt-1, enu-3.2, lst-5, pph-4.2, dhs-2, rpt-3, nifk-1,
copz-1, klp-11, arid-1, lmd-3, ifbp-1, tipn-1, npp-14, egli-1, capg-1, mrpl-37, spd-5, txbp-3, sdhd-1, pqn-42, mut-16, sec-12, atgp-1, ztf-27, piki-1, atg-9, nuo-2, ucp-4, hmg-11, pbs-1, lido-13,
lbp-9, sma-3, erfa-1, sor-3, sec-16A.2, athp-1, lit-1, dgat-2, ocrl-1, clic-1, nhr-65, hda-11, mrps-35, pab-1, nuo-6, eif-3.I, dnc-2, miz-1, trpp-10, cec-3, rgef-1, ttc-37, scyl-1, gly-13, rpl-9,
ahsa-1, swd-2.2, cyl-1, gly-6, rnf-1, sec-22, nxt-1, rbm-12, ari-1.1, spe-9, ccar-1, arrd-18, saeg-2, swt-4, gpc-2, madf-11, tmem-107, sup-35, dpff-1, farl-11, szy-20, acs-19, smp-1, marc-6, unc-69,
znfx-1, exos-4.1, gfm-1, rad-50, cgh-1, acy-1, pfd-5, pqn-70, tbc-14, nipa-1, spdl-1, tag-281, strl-1, mcm-5, somi-1, fip-1, swsn-1, upb-1, rnh-2, snr-1, dnj-25, sdz-35, tars-1, fubl-1, tag-340,
sri-5, tmed-10, mrg-1, daf-22, vps-60, prx-19, unc-116, col-42, rars-1, attf-3, smc-5, rps-25, rpl-11.2, ppgn-1, epg-5, ltah-1.1, mpz-3, mans-1, dnsn-1, ilkp-1, dhs-30, idh-1, ska-3, wdr-5.3, mmcm-1,
sds-22, ada-2, rpn-9, vha-9, rpn-8, plc-4, suco-1, rpl-34, dcaf-1, atfs-1, ubq-2, dad-1, trap-2, icln-1, pph-4.1, simr-1, hil-2, sma-2, lin-54, hat-1, abcf-2, lir-3, aat-7, W01C8.5, osta-3,
maea-1, hmg-4, dyn-1, mes-2, gpb-1, trpp-9, sars-1, snt-3, metl-9, acin-1, ucr-2.1, vrp-1, trxr-1, pbrm-1, san-1, bath-43, fat-3, flap-1, gfi-3, srh-269, mre-11, nxf-1, vdac-1, cox-6C, cyn-4,
srv-7, dus-2, exoc-8, otub-2, rpb-12, pept-1, ceclc-5, memb-2, pch-2, elo-6, trap-4, disl-2, icp-1, gut-2, htz-1, osgl-1, nhr-68, ndx-6, ckc-1, cdo-1, nhr-13, pnn-1, dhhc-1, tba-4, yars-2,
teg-1, tufm-1, ptp-2, Y54G9A.7, ift-81, ndk-1, cdt-1, sbt-1, par-2, rpb-6, brd-1, col-103, rpb-8, tba-2, nola-3, lnp-1, trpp-6, zen-4, phb-1, umps-1, nhr-154, ric-7, lem-4, gpa-9, adm-4,
bath-36, klf-1, bath-38, ivd-1, uba-2, tsfm-1, abce-1, hphd-1, inx-12, fbxa-10, aps-3, ucr-2.2, fbxa-128, dld-1, nucb-1, cdk-11.2, coel-1, cec-5, pfd-4, moag-4, nhr-21, aakg-5, nmat-2, mrt-2, vbh-1,
abcf-1, cct-6, mdf-1, vps-33.2, mnat-1, ama-1, npp-9, pals-31, ntl-11, FKBP-2, unc-45, patr-1, eef-1G, mrpl-15, ceh-100, pole-1, unc-80, elt-2, ubl-5, rbr-2, krr-1, fan-1, thoc-5, natc-1, cdkr-3,
aagr-2, vps-33.1, rpoa-1, lmd-1, metl-17, qars-1, lgc-46, ppk-1, eif-2beta, nmt-1, cdc-73, gap-3, sgt-1, dnc-3, trm-1, sel-5, oac-7, alg-1, mdh-2, cit-1.1, swsn-4, nra-2, nac-1, rmd-2, vps-39,
pcaf-1, sin-3, knl-1, let-391, ugt-18, spat-3, ipla-3, swsn-3, mei-1, orc-5, rpn-3, wdr-46, tofu-1, hecd-1, acl-1, lbp-4, bgal-1, cutl-23, ruvb-1, mml-1, rgr-1, crml-1, rnp-6, gbh-1, gly-9,
bir-1, fbxb-88, gly-5, algn-5, lin-61, aakb-2, mcm-4, phb-2, tin-9.1, ugt-62, mec-6, srd-4, snap-1, madf-6, ubxn-1, kbp-1, larp-5, tctn-1, nmad-1, bigr-1, twk-10, spe-6, taf-7.2, klp-18, atm-1,
polh-1, romo-1, fbxa-4, cpf-2, twk-33, cyp-33C6, rpl-14, cul-4, misc-1, lin-23, mrpl-20, sup-36, efr-3, puf-9, nhr-104, srlf-36, cyp-43A1, arx-2, cdk-5, prcc-1, nhr-121, rbx-1, flcn-1, fbxa-90, dpy-31,
ugt-20, zfp-3, unc-54, cee-1, tufm-2, nhr-142, irld-8, zhit-3, jnk-1, dlc-1, mccc-1, mpz-5, rnr-1, lem-3, lsm-4, oac-54, pmt-2, ubc-3, ehbp-1, hst-2, egg-5, prp-19, rps-6, ooc-5, lin-28,
cct-8, mab-20, acdh-9, nas-29, sqd-1, lid-1, lst-6, psf-3, arrd-19, bath-41, ret-1, sld-2, clec-57, bub-3, ceh-92, sucl-1, smcl-1, tag-294, kars-1, alh-10, supr-1, mel-26, nstp-6, hir-1, atp-5,
tofu-5, prmt-1, paqr-1, kel-3, cytb-5.1, cyn-10, wdfy-3, copg-1, gcl-1, vha-1, cey-4, upp-1, rop-1, tlf-1, kin-29, wapl-1, par-3, nfyc-1, pas-3, pdp-1, rbm-7, fipp-1, rpl-10L, vha-10, dnj-10,
txdc-12.2, ima-3, chaf-1, seip-1, ric-19, taf-3, clec-53, hrpf-2, npp-18, arf-6, abi-1, nhr-190, gmn-1, tdp-1, slc-30A5, fkh-7, unc-18, acy-3, pges-2, mam-2, pak-2, evl-14, rfl-1, nsf-1, rtcb-1,
ddb-1, pafo-1, pola-1, acc-4, chil-24, rict-1, ify-1, fbxa-66, slc-17.4, cox-10, apb-1, aqp-10, tiar-2, maph-1.1, mrp-2, aco-1, gcy-35, phf-14, cdk-12, pqn-27, cic-1, rbg-1, mec-12, cogc-4, math-14,
unc-50, pck-1, his-48, aly-2, hsp-110, nhr-133, pptr-2, swsn-6, cpf-1, fum-1, attf-2, sax-1, lpd-2, klp-16, cyp-34A8, daf-31, zip-12, tag-30, cids-2, srh-89, mcd-1, fbxa-3, npp-23, snx-1, snpc-4,
tag-151, hmg-1.2, ctf-4, tsp-12, rab-8, ned-8, rbm-3.2, let-607, nlp-4, aakg-1, paf-2, cmk-1, rrsr-1, vps-24, let-526, npp-3, aak-2, exoc-7, pdi-2, rps-23, nduf-2.2, lsd-1, spp-13, ddx-15, tom-1,
har-1, arx-5, ile-1, gas-1, dcap-1, mes-3, agl-1, glrx-10, nlt-1, F45E12.5, cJTB-like, hint-3, drap-1, rack-1, gst-27, rbmx-2, eif-2D, bre-4, mrps-15, sel-2, eel-1, rab-5, swan-1, rpl-15, cyk-3,
fitm-2, nhr-90, gly-7, ect-2, lin-49, haf-7, vha-16, cyc-1, snf-1, hda-1, tre-1, praf-3, com-1, fbxa-190, rpb-4, rbg-3, srd-44, hut-1, ugt-64, rps-13, nhr-132, haf-2, kel-1, rpl-5, clec-87,
vps-4, fbxc-23, nhr-105, hxk-2, pas-4, cuti-1, swt-1, mrpl-23, asd-1, skr-16, fbxa-77, islo-1, mlk-1, spr-3, fars-3, ego-1, mdt-8, ncbp-1, pqbp-1.1, timm-23, spk-1, spe-39, col-63, ufd-1, hil-7,
atp-2, col-38, fahd-1, let-858, lsy-13, his-4, cyp-33C2, wdr-5.2, epg-6, nst-1, snpn-1, set-21, dpy-22, unc-112, air-2, fbxb-85, wdr-5.1, cor-1, usp-14, hex-3, rpn-5, his-24, crn-7, hmg-20, emb-27,
zipt-11, iff-1, bli-6, pcbd-1, gss-1, dnj-23, twk-13, anmt-1, tank-1, mrpl-55, nhr-17, tftc-1, rpn-2, ugt-61, rab-18, crt-1, agt-2, spp-14, uri-1, rpl-28, rnf-121, dohh-1, pdr-1, metl-2, srh-76,
aakg-4, gfl-1, dnj-16, apy-1, sqv-6, lin-25, kin-1, lis-1, hsr-9, pix-1, his-2, srp-7, nol-56, exos-8, vha-17, tin-13, gst-42, mtm-3, cup-2, pes-9, ifo-1, mig-10, gck-1, lin-46, sax-7,
rga-2, cpd-1, mrpl-9, arx-6, sax-2, ubc-18, gsa-1, gen-1, hel-1, ran-1, nhr-237, rps-20, strm-1, rrp-1, ncl-1, vpat-1, nhr-8, npp-15, abtm-1, immp-1, rpb-3, hpo-12, rpl-12, smc-6, mev-1,
pabp-2, set-17, nhr-50, rbg-2, npp-7, lipl-5, abl-1, acs-7, math-33, mekk-3, hrpk-1, zfp-2, coq-3, ran-3, rpl-19, rsu-1, ints-2, hyls-1, msra-1, acs-14, akt-2, gei-6, tag-267, hcf-1, utp-20,
cisd-3.2, nas-10, sft-4, spr-2, tgn-38, iars-1, plp-2, rae-1, sna-2, bag-1, prp-31, ntl-2.2, akap-17A, pat-6, nhr-228, unc-59, hach-1, atf-4, did-2, set-26, lact-9, rpsa-1, gly-12, gid-8, mrck-1,
cyp-25A2, abhd-3.1, cox-6B, cpna-3, cah-4, mrpl-16, dlst-1, his-1, rad-54.L, ntl-4, pas-7, mog-3, elb-1, rps-28, pas-5, ufd-2, cel-1, atg9, sys-1, nhr-178, tent-5, sorf-1, hcp-1, knl-3, sam-4,
aat-3, hars-1, cysl-3, bir-2, sams-3, plpp-1.3, set-2, dhhc-4, cash-1, mrps-7, rpl-17, spd-1, prx-6, sql-1, rfp-1, acs-21, cccp-1, col-147, cox-6A, aex-6, nos-3, rpt-1, mcrs-1, mnk, cdc-42,
daf-18, zipt-9, hsp-1, ept-1, nape-1, cri-2, coa-4, abhd-3.2, mrps-24, trm-2A, tag-335, gcc-1, mag-1, pqn-53, otub-1, nath-10, cyp-33C4, istr-1, dpl-1, timm-17B.1, rsp-8, spat-2, eif-1.A, cyp-33A1, unc-36,
mdt-22, snr-3, hrpu-2, ttc-4, hgo-1, rpb-5, sdz-1, kle-2, rnh-1.0, mlt-7, klp-19, algn-14, mrps-6, cts-1, zipt-7.2, drr-2, aldo-1, mog-4, fnta-1, nhr-58, iff-2, git-1, spo-11, rsp-3, ssup-72,
calu-2, mis-12, rpa-2, asg-1, idh-2, rfc-2, csb-1, baf-1, fbxc-19, dif-1, spt-16, fem-2, cyn-3, marb-1, mep-1, snu-23, zyg-1, cdc-7, zip-1, lig-4, kup-1, pmt-1, bcmo-2, twk-5, mrps-34,
rde-8, egl-45, abhd-5.2, ostb-1, col-185, hrpu-1, serp-1.2, pcn-1, sir-2.1, xnp-1, rom-5, spe-5, sas-6, C51G7.5, dyf-2, pri-1, tag-72, clc-1, tir-1, brc-1, imb-1, rps-26, nhr-202, gex-3, sec-61.B,
rbm-5, rpl-18A, kgb-1, chmp-7, pqn-21, spg-7, nhl-2, nuo-1, kbp-4, dhs-13, snfc-5, pals-27, lin-42, taf-12, tmbi-4, dpy-26, ubc-9, zip-3, slc-17.6, rsl-24D1, smg-1, nhr-23, cdc-6, rbpl-1, sup-9,
abhd-12, tost-1, rga-8, paqr-2, pifk-1B, dsh-2, tomm-20, csc-1, mig-15, dnj-14, rsp-6, rgs-1, fbxa-74, erh-1, lec-4, dab-1, grk-2, erd-2.2, sec-31, mai-2, rpn-6.1, pigm-1, jtr-1, prp-4, arrd-22,
zak-1, gtsf-1, cyk-4, ifet-1, mtm-5, hrg-1, vha-14, lron-7, dpm-3, fli-1, scav-6, rmh-2, pdl-1, sep-1, nlp-31, icd-2, phf-34, nhr-34, hmg-6, dyf-3, unc-40, ldp-1, gei-14, rpl-32, yif-1,
bub-1, act-4, lgc-25, srz-62, wago-4, tag-123, pid-3, rpl-6, rgs-5, nhr-256, nhr-97, egl-21, unc-33, ttc-7, gmps-1, igdb-1, selt-1.1, gei-8, mex-1, ugt-50, zhit-1, pitp-1, num-1, unc-104, rpl-29,
rec-1, acdh-13, puf-12, fbxa-65, spd-2, ears-2, ech-4, fcd-2, calf-1, unc-14, ril-1, arle-14, cua-1, nhr-78, nol-6, rpn-13, slc-30A9, eif-3.D, rab-14, lpd-7, mrpl-18, bmy-1, sem-5, egl-30, mif-3,
slc-36.4, pole-4, nhr-57, amx-3, acox-1.6, ran-4, stau-1, fzy-1, cyb-1, smc-3, eri-5, pisy-1, arp-1, metl-1, tbc-18, enri-1, rbx-2, flp-23, ivns-1, sop-2, peb-1, noca-1, cisd-3.1, teg-4, ufbp-1,
zip-2, dhs-8, cuc-1, ccr-4, ztf-9, tim-1, mrpl-40, btbd-10, rsr-1, frpr-14, set-6, manf-1, copb-2, fkb-2, cdf-1, spc-1, enpl-1, larp-1, lpd-3, vars-1, eif-3.G, ogt-1, rab-39, ile-2, kbp-5,
mma-1, ksr-2, ccz-1, algn-13, fbxa-60, rps-12, nuaf-1, mcm-3, ent-2, smg-2, tbc-11, hpo-40, skn-1, mics-1, mbk-2, zig-7, eor-1, nspa-9, rpl-31, mig-22, rpl-24, fbxa-72, lin-53, npp-22, nfx-1,
rplp-2.2, snf-6, cku-80, vps-37, ceh-38, cdk-9, sut-2, pvf-1, nhr-79, lin-45, frm-10, npp-8, sek-3, npp-13, atf-6, cas-1, fubl-2, cgp-1, tbb-1, rbm-3.1, mrpl-35, dog-1, tag-322, mrpl-47, sas-4,
ubc-25, zoo-1, kin-10, fntb-1, frg-1, ints-6, lin-7, ergi-3, rps-14, nol-58, pkc-3, nsun-5, tut-2, wve-1, ubxn-6, str-12, npp-25, riok-2, aly-3, arp-11, dpy-23, pdi-6, nac-3, rme-6, spas-1,
ccdc-47, lpd-9, ubxn-2, cnb-1, exc-15, pbs-4, rsd-3, pir-1, cmt-1, ttr-45, rps-4, sym-3, alh-9, snt-2, rpl-30, stn-1, tbc-1, cpsf-1, zip-4, ubxn-3, rpt-4, cdka-1, algn-10, ints-5, anmt-2,
lep-2, cnnm-2, dhhc-7, sdha-1, xpo-3, ztf-3, gsr-1, anc-1, hgap-1, mdf-2, ogdh-2, nhl-3, cul-3, pinn-1, cdap-2, tcab-1, chup-1, let-716, mesp-1, coa-3, pash-1, scav-3, mak-2, fars-1, ztf-17,
psf-1, taf-6.2, dlat-1, dnj-13, mca-2, dli-1, pas-6, cars-1, gbh-2, gst-9, znf-207, cpz-2, tag-131, rpia-1, ubr-4, uba-1, aex-1, tag-353, lmtr-3, unc-84, nrde-2, gst-20, egrh-2, clsp-1, lonp-1,
arx-7, cpr-3, wht-3, rps-8, rme-8, bath-25, fbxb-72, snpc-1.1, adt-2, alfa-1, hmgr-1, asic-2, mrpl-28, nhr-135, sec-61.G, prp-21, taf-11.3, ugtp-1, rpoa-12, pfs-2, cnp-3, usp-3, rpl-35A, ptl-1, nstp-10,
fbxa-219, moe-3, tin-9.2, abts-3, orc-1, ctf-8, pas-2, syf-2, tomm-70, usp-48, pbs-7, tfg-1, nhr-49, ddx-19, mrps-10, rcq-5, cest-25, rbf-1, col-62, rps-19, rpb-11, cct-7, fust-1, attf-5, let-99,
cla-1, tasp-1, scl-2, atg-16.2, mpdu-1, mog-1, oga-1, col-117, rsr-2, skpt-1, lsm-7, rha-1, aman-2, ttr-48, cogc-2, lsy-2, rnp-2, spn-4, rps-3, lmd-2, lron-10, orc-3, cdl-1, atg-18, mvk-1,
haf-6, sftd-3, amph-1, mel-46, eat-16, sup-37, gld-2, mpc-1, ubc-12, lin-39, ima-1, uev-1, cfim-1, eif-2Bdelta, rbm-42, xdh-1, daf-41, unc-85, idhb-1, gpb-2, thoc-7, gtf-2E2, sdc-1, xpb-1, snrp-40.1,
mel-28, cap-1, urm-1, gpr-1, eea-1, sec-16A.1, nspf-1, sop-3, gna-1, dcn-1, maph-1.3, tric-1B.2, hmgs-1, kin-3, gly-11, Y74C10AM.1, eas-1, pars-2, rps-3A, lcmt-1
